Organism: Candidozyma auris
Source: Gene Ontology annotations
Aspect: biological process
Evidence codes: IEA electronic annotation

Genes annotated directly (1):
- B9J08_003514: acts upstream of or within, IEA

GO term: L-homocysteine biosynthetic process
The chemical reactions and pathways resulting in the formation of L-homocysteine.
Identifier: GO:0071269
Synonyms: L-homocysteine anabolism; L-homocysteine biosynthesis; L-homocysteine formation; L-homocysteine synthesis
Parent terms: is a sulfur amino acid biosynthetic process; is a serine family amino acid biosynthetic process; is a homocysteine metabolic process; is a non-proteinogenic amino acid biosynthetic process
